Disease: Widely-spaced maxillary central incisors
Species: Homo sapiens
Database: DisGeNET, all sources
UMLS: C1835762
Class: Finding

Score 0.1 to 0.3 (7):
ALX3, ATRX, DNMT3A, CHSY1, ANKRD11, GATAD2B, TRIM8
